# developmental and epileptic encephalopathy 73

Organism: Homo sapiens
Source: Alliance of Genome Resources disease annotations
Evidence codes: IAGP association of genotype and phenotype

A developmental and epileptic encephalopathy characterized by onset in the months of life of refractory seizures, profound developmental delay, failure to thrive, hypotonia, and are unable to walk, speak, or feed properly that has material basis in heterozygous mutation in the RNF13 gene on chromosome 3q25.1.

Associated genes (1):
- RNF13 (ring finger protein 13): implicated, IAGP

Identifier: DOID:0112209
Synonyms: DEE73; early infantile epileptic encephalopathy 73; EIEE73; RNF13-related condition
Parent terms: is a early infantile epileptic encephalopathy; is a autosomal dominant disease; is a developmental and epileptic encephalopathy
